GO term: bulbus arteriosus development
Species: Danio rerio
Database: Gene Ontology annotations
Description: The process whose specific outcome is the progression of the bulbus arteriosus over time, from its formation to the mature structure. The bulbus arteriosus is an elastic heart chamber.
Identifier: GO:0003232
Parent terms: is a cardiac chamber development
Child terms with annotated genes: bulbus arteriosus morphogenesis (1)
Aspect: biological process
Evidence codes: IMP mutant phenotype

Genes annotated directly (1):
- pak1 (p21 protein (Cdc42/Rac)-activated kinase 1): acts upstream of or within, IMP PMID:24823378

Further genes annotated to more specific terms (1):
- cadm4 (cell adhesion molecule 4)
